Relations of Homo sapiens H2BC4 in MSigDB transcription factor motif sets, through Pathway Commons

H2BC4 has its expression controlled by POU2F1; POU3F2.